# Heatmap Cluster1 Genes up with RSOI treatment

Organism: Homo sapiens
Source: Enrichr library Enrichr Users Contributed Lists 2020
Set type: gene lists contributed by users
Resource: https://maayanlab.cloud/Enrichr

Genes (34):
JAM3, MFNG, PDCD1LG2, MROH6, CIITA, SACK1H, RPUSD1, MAPK12, STAB1, CBX2, FGD2, PHF19, TRPM2, ATP2B4, TEX12, GPM6B, BRSK2, DLG4, TMTC2, DENND5B, FBXO48, MYO1D, MZF1, MSS51, MYOM1,
AIF1, USP27X, SPRED3, KRTCAP3, CCR5, SLC36A2, CLU, PKD1L2, MFSD6L
